GO term: saccharopine dehydrogenase activity
Species: Danio rerio
Database: Gene Ontology annotations
Description: Catalysis of the cleavage of N6-(L-1,3-dicarboxypropyl)-L-lysine to release an amino acid (lysine or glutamate), with the concomitant reduction of an electron acceptor.
Identifier: GO:0004753
Parent terms: is a oxidoreductase activity, acting on the CH-NH group of donors, NAD or NADP as acceptor
Child terms with annotated genes: saccharopine dehydrogenase (NADP+, L-lysine-forming) activity (1); saccharopine dehydrogenase (NAD+, L-glutamate-forming) activity (1)
Aspect: molecular function
Evidence codes: IBA biological aspect of ancestor

Genes annotated directly (1):
- aass (aminoadipate-semialdehyde synthase): enables, IBA
